# alanine transmembrane transporter activity (GO:0022858)

Organism: Homo sapiens
Source: miEAA, GO Annotations indirect mature

microRNAs (88):
- hsa-let-7b-5p
- hsa-miR-3671
- hsa-miR-1281
- hsa-miR-922
- hsa-miR-6729-5p
- hsa-miR-186-5p
- hsa-miR-6744-3p
- hsa-miR-4717-5p
- hsa-miR-3661
- hsa-miR-607
- hsa-miR-381-5p
- hsa-miR-6881-3p
- hsa-miR-5193
- hsa-miR-6791-3p
- hsa-miR-1228-5p
- hsa-miR-6792-3p
- hsa-miR-4538
- hsa-miR-329-3p
- hsa-miR-6872-3p
- hsa-miR-1226-3p
- hsa-miR-4499
- hsa-miR-3944-5p
- hsa-miR-500a-5p
- hsa-miR-3170
- hsa-miR-634
- hsa-miR-155-5p
- hsa-miR-5197-5p
- hsa-miR-943
- hsa-miR-6749-3p
- hsa-miR-603
- hsa-miR-124-3p
- hsa-miR-3118
- hsa-miR-193b-5p
- hsa-miR-660-3p
- hsa-miR-3922-3p
- hsa-miR-877-3p
- hsa-miR-4757-5p
- hsa-miR-6857-3p
- hsa-miR-4649-5p
- hsa-miR-134-5p
- hsa-miR-6825-5p
- hsa-miR-105-5p
- hsa-miR-492
- hsa-miR-23a-3p
- hsa-miR-4259
- hsa-miR-631
- hsa-miR-96-5p
- hsa-miR-18a-5p
- hsa-miR-30a-5p
- hsa-miR-4530
- hsa-miR-3147
- hsa-miR-423-5p
- hsa-miR-4719
- hsa-miR-6507-5p
- hsa-miR-4691-5p
- hsa-miR-6829-3p
- hsa-miR-5704
- hsa-miR-8485
- hsa-miR-6767-3p
- hsa-miR-6878-3p
- hsa-miR-4789-3p
- hsa-miR-362-3p
- hsa-miR-6890-5p
- hsa-miR-15a-3p
- hsa-miR-4778-3p
- hsa-miR-767-5p
- hsa-miR-143-5p
- hsa-miR-4733-3p
- hsa-miR-6079
- hsa-miR-16-5p
- hsa-miR-375-3p
- hsa-miR-4756-3p
- hsa-miR-27b-5p
- hsa-miR-548as-3p
- hsa-miR-6855-5p
- hsa-miR-7853-5p
- hsa-miR-2116-3p
- hsa-miR-6875-3p
- hsa-miR-4453
- hsa-miR-1295b-3p
- hsa-miR-3176
- hsa-miR-3941
- hsa-miR-335-5p
- hsa-miR-26b-5p
- hsa-miR-151a-3p
- hsa-miR-571
- hsa-miR-219a-1-3p
- hsa-miR-203b-3p
